Organism: Homo sapiens
Source: Enrichr library Rummagene transcription factors
Set type: gene sets mined from supplementary tables of open-access papers
Resource: https://rummagene.com/

Genes (215):
TLK2, POR, DDT, KRI1, MS4A4E, MTHFD2L, PIAS2, CDK2AP2, PITPNC1, CRNKL1, LRRC37A2, ELMO1, TLE3, ATP2A3, EPRS1, SCPEP1, RGS1, FKTN, LRRC37B, WDR18, RFWD3, JMJD7-PLA2G4B, SRR, MMP19, WRAP73,
LYRM4, KDM2B, FCGR2B, FBXL12, CRABP2, XRRA1, FCGR2C, TEKT3, P4HTM, HOXB6, RTN1, B4GALT4, RHBDL2, LASP1, TDRD6, DDO, CNOT4, RHBDD1, GOSR1, AKR1E2, SLC9B1, SYCP3, HYAL1, MS4A4A, HPGD,
TMEM51, GBP2, COQ9, H2AZ1, PLA2G4B, YY1AP1, DCUN1D4, FIGNL1, CALCOCO2, PDK2, DMPK, CHIT1, NDRG4, OPTN, LDLR, LRRC57, RAB33B, NAPRT, ARMC6, GAA, NDUFA10, AKR1B1, ITGB2, H2AB2, GSTM5,
ALAS2, FBXO44, BBS7, APTX, SPC25, ORAI2, UQCRB, LY75, LTBP2, RHBDL1, GRTP1, DNAJC6, SENP1, RNF114, LMO7, KIAA1614, P2RX7, PRPF39, KMO, LINS1, C3, DMTF1, ZNF423, MORF4L1, WASF1,
AP2S1, NEK6, LY75-CD302, HSPA9, RETREG3, GPR160, NME7, LRIG2, DRG2, HOPX, NUDT4, NLRC5, CA6, DAD1, PGS1, CLEC12A, ZBTB16, SEC22A, GBP3, IKZF2, GSTO1, JPH2, TMEM176B, RER1, MEI1,
ITPR1, MSR1, TUBD1, CALHM6, CLK3, MARCO, EIF4B, DDTL, ARHGEF6, NOB1, CCT2, STXBP4, GSTM3, DCSTAMP, LRRC37A3, ABAT, CIITA, H2AB3, RELCH, COXFA4, FABP2, DIABLO, ITGA2B, FCGR2A, XKR5,
ADGRL2, WLS, IQCJ-SCHIP1, TTC23L, RGS12, PTPN2, SYCE1, WDR83, DNAJB6, CFH, FANCB, POGZ, SLC41A3, GON4L, SLA, TMEM176A, CATSPERE, CYTH4, GBP1, LGALS2, NSMCE2, GSTM1, FBP1, CUZD1, NUDCD3,
L3MBTL2, TM4SF19, CELF1, CENPK, IL20RB, MAP4K5, LDHC, LRRC37A, RUBCNL, RFC2, SLC7A6, PCDHB2, GIT2, NDUFA3, SS18, ZNF644, H2AB1, ANXA6, PLA2G4C, AP5M1, HNMT, RBM4B, SCN4B, VASH2, CD72,
NOXO1, DIAPH2, ATP6V0E1, XKR8, OCSTAMP, FAN1, PRKCSH, SIX3, ODAPH, BIRC2, B4GALT7, CACNA2D4, DISP1, SCIN, PSIP1

Gene list: PMC8530322-pone.0258316.s002.xlsx-GG 778 TH17-AA 778 TH17-Symbol TEAD1
Study: PMC8530322
